Relations of Homo sapiens FOLH1 in curated interaction databases, through Pathway Commons

FOLH1 interacts with AR (BioGRID) [PMID 32814769]; C3orf52 (IntAct/BioGRID) [PMID 32296183]; CTH (BioGRID) [PMID 26344197]; DDX21 (IntAct/BioGRID) [PMID 30021884]; GLG1 (BioGRID) [PMID 33961781]; HDAC1 (BioGRID) [PMID 29448109]; HNRNPL (BioGRID) [PMID 28611215]; LCOR (IntAct) [PMID 35914814]; LYNX1 (IntAct) [PMID 27460145]; MME (IntAct/BioGRID) [PMID 17342744]; MTAP (IntAct/BioGRID) [PMID 21988832]; NAALAD2 (BioGRID) [PMID 33961781]; RPS3 (IntAct/BioGRID) [PMID 21988832]; SLC2A8 (BioGRID) [PMID 33961781]; TEX101 (IntAct) [PMID 30097533]; YWHAH (IntAct) [PMID 11352901].